Organism: Homo sapiens
Source: miEAA, GO Annotations indirect mature

microRNAs (369):
hsa-let-7a-5p, hsa-let-7b-5p, hsa-let-7c-5p, hsa-let-7d-3p, hsa-let-7d-5p, hsa-let-7e-3p, hsa-let-7e-5p, hsa-let-7f-5p, hsa-let-7g-5p, hsa-let-7i-5p, hsa-miR-1-3p, hsa-miR-103a-3p, hsa-miR-106a-5p, hsa-miR-106b-5p, hsa-miR-1183, hsa-miR-1224-3p, hsa-miR-1229-3p, hsa-miR-122b-5p, hsa-miR-1234-3p, hsa-miR-124-3p, hsa-miR-1245a, hsa-miR-1247-3p, hsa-miR-1248, hsa-miR-1252-3p, hsa-miR-125a-5p,
hsa-miR-1264, hsa-miR-127-5p, hsa-miR-1273c, hsa-miR-1273h-5p, hsa-miR-1277-5p, hsa-miR-128-3p, hsa-miR-1286, hsa-miR-1288-5p, hsa-miR-1289, hsa-miR-129-5p, hsa-miR-1301-3p, hsa-miR-1304-3p, hsa-miR-1307-3p, hsa-miR-130b-3p, hsa-miR-132-3p, hsa-miR-134-3p, hsa-miR-136-5p, hsa-miR-138-2-3p, hsa-miR-141-3p, hsa-miR-142-3p, hsa-miR-143-3p, hsa-miR-148b-3p, hsa-miR-149-3p, hsa-miR-149-5p, hsa-miR-150-5p,
hsa-miR-15a-5p, hsa-miR-15b-5p, hsa-miR-16-5p, hsa-miR-17-3p, hsa-miR-17-5p, hsa-miR-181a-3p, hsa-miR-181a-5p, hsa-miR-181b-5p, hsa-miR-181c-5p, hsa-miR-181d-5p, hsa-miR-1827, hsa-miR-186-3p, hsa-miR-186-5p, hsa-miR-187-5p, hsa-miR-18a-3p, hsa-miR-1910-3p, hsa-miR-192-5p, hsa-miR-195-5p, hsa-miR-197-3p, hsa-miR-19a-3p, hsa-miR-19b-3p, hsa-miR-200a-3p, hsa-miR-202-3p, hsa-miR-203a-3p, hsa-miR-204-3p,
hsa-miR-204-5p, hsa-miR-205-3p, hsa-miR-2052, hsa-miR-20a-5p, hsa-miR-20b-5p, hsa-miR-21-5p, hsa-miR-211-5p, hsa-miR-2115-5p, hsa-miR-212-3p, hsa-miR-215-5p, hsa-miR-216a-3p, hsa-miR-219b-3p, hsa-miR-221-3p, hsa-miR-222-3p, hsa-miR-222-5p, hsa-miR-2392, hsa-miR-24-3p, hsa-miR-2467-3p, hsa-miR-25-3p, hsa-miR-25-5p, hsa-miR-2681-5p, hsa-miR-2682-5p, hsa-miR-26b-5p, hsa-miR-27a-3p, hsa-miR-27b-3p,
hsa-miR-27b-5p, hsa-miR-28-3p, hsa-miR-301a-3p, hsa-miR-302a-3p, hsa-miR-302a-5p, hsa-miR-302b-3p, hsa-miR-302c-3p, hsa-miR-302d-3p, hsa-miR-302e, hsa-miR-302f, hsa-miR-30a-3p, hsa-miR-30b-3p, hsa-miR-30b-5p, hsa-miR-30c-5p, hsa-miR-30d-3p, hsa-miR-30e-3p, hsa-miR-30e-5p, hsa-miR-31-3p, hsa-miR-3121-5p, hsa-miR-3124-3p, hsa-miR-3133, hsa-miR-3136-3p, hsa-miR-3138, hsa-miR-3178, hsa-miR-3185,
hsa-miR-3192-5p, hsa-miR-3198, hsa-miR-324-3p, hsa-miR-324-5p, hsa-miR-326, hsa-miR-330-5p, hsa-miR-331-3p, hsa-miR-335-5p, hsa-miR-33a-5p, hsa-miR-34a-5p, hsa-miR-34b-5p, hsa-miR-34c-5p, hsa-miR-3529-3p, hsa-miR-3605-5p, hsa-miR-3606-3p, hsa-miR-3609, hsa-miR-3612, hsa-miR-3613-3p, hsa-miR-3646, hsa-miR-3659, hsa-miR-3664-3p, hsa-miR-3664-5p, hsa-miR-3681-3p, hsa-miR-3683, hsa-miR-3689a-3p,
hsa-miR-3689b-3p, hsa-miR-3689c, hsa-miR-3714, hsa-miR-371a-5p, hsa-miR-371b-5p, hsa-miR-372-3p, hsa-miR-372-5p, hsa-miR-373-3p, hsa-miR-373-5p, hsa-miR-375-3p, hsa-miR-376a-3p, hsa-miR-376c-3p, hsa-miR-377-3p, hsa-miR-378a-5p, hsa-miR-382-5p, hsa-miR-383-3p, hsa-miR-3927-3p, hsa-miR-3929, hsa-miR-424-5p, hsa-miR-4252, hsa-miR-4282, hsa-miR-4284, hsa-miR-4287, hsa-miR-4294, hsa-miR-4305,
hsa-miR-4309, hsa-miR-4310, hsa-miR-4314, hsa-miR-4318, hsa-miR-432-5p, hsa-miR-4327, hsa-miR-4433a-3p, hsa-miR-4458, hsa-miR-4468, hsa-miR-4474-5p, hsa-miR-4478, hsa-miR-4486, hsa-miR-449a, hsa-miR-449b-5p, hsa-miR-449c-5p, hsa-miR-4500, hsa-miR-4504, hsa-miR-4505, hsa-miR-4508, hsa-miR-4517, hsa-miR-452-5p, hsa-miR-4534, hsa-miR-4537, hsa-miR-454-5p, hsa-miR-4635,
hsa-miR-4638-5p, hsa-miR-4639-3p, hsa-miR-4642, hsa-miR-4646-5p, hsa-miR-4649-3p, hsa-miR-4650-3p, hsa-miR-4658, hsa-miR-4662a-5p, hsa-miR-4668-3p, hsa-miR-4676-3p, hsa-miR-4685-3p, hsa-miR-4693-5p, hsa-miR-4695-5p, hsa-miR-4708-5p, hsa-miR-4709-3p, hsa-miR-4712-5p, hsa-miR-4719, hsa-miR-4722-5p, hsa-miR-4728-5p, hsa-miR-4731-5p, hsa-miR-4755-5p, hsa-miR-4768-3p, hsa-miR-4770, hsa-miR-4777-5p, hsa-miR-4778-3p,
hsa-miR-4780, hsa-miR-4796-3p, hsa-miR-4800-5p, hsa-miR-484, hsa-miR-485-5p, hsa-miR-489-3p, hsa-miR-490-3p, hsa-miR-497-5p, hsa-miR-5006-3p, hsa-miR-5088-3p, hsa-miR-5089-5p, hsa-miR-510-3p, hsa-miR-510-5p, hsa-miR-512-3p, hsa-miR-512-5p, hsa-miR-513a-3p, hsa-miR-513a-5p, hsa-miR-513c-3p, hsa-miR-514a-5p, hsa-miR-515-5p, hsa-miR-518a-5p, hsa-miR-518d-5p, hsa-miR-518e-5p, hsa-miR-518f-5p, hsa-miR-5197-3p,
hsa-miR-519a-3p, hsa-miR-519a-5p, hsa-miR-519b-3p, hsa-miR-519b-5p, hsa-miR-519c-3p, hsa-miR-519c-5p, hsa-miR-519d-3p, hsa-miR-519e-5p, hsa-miR-520a-3p, hsa-miR-520b-3p, hsa-miR-520c-3p, hsa-miR-520c-5p, hsa-miR-520d-3p, hsa-miR-520e-3p, hsa-miR-520g-3p, hsa-miR-520h, hsa-miR-522-5p, hsa-miR-523-5p, hsa-miR-526a-5p, hsa-miR-526b-3p, hsa-miR-527, hsa-miR-541-3p, hsa-miR-541-5p, hsa-miR-542-3p, hsa-miR-545-5p,
hsa-miR-548ah-5p, hsa-miR-548as-3p, hsa-miR-548au-3p, hsa-miR-548c-3p, hsa-miR-548v, hsa-miR-556-5p, hsa-miR-5582-3p, hsa-miR-5585-5p, hsa-miR-5586-5p, hsa-miR-5589-5p, hsa-miR-5680, hsa-miR-5692a, hsa-miR-5694, hsa-miR-570-3p, hsa-miR-574-5p, hsa-miR-578, hsa-miR-5787, hsa-miR-587, hsa-miR-605-3p, hsa-miR-6088, hsa-miR-615-3p, hsa-miR-616-5p, hsa-miR-619-5p, hsa-miR-623, hsa-miR-629-3p,
hsa-miR-640, hsa-miR-648, hsa-miR-6499-3p, hsa-miR-650, hsa-miR-6506-5p, hsa-miR-6507-3p, hsa-miR-6508-5p, hsa-miR-6511a-5p, hsa-miR-6511b-5p, hsa-miR-6513-3p, hsa-miR-6514-5p, hsa-miR-663b, hsa-miR-665, hsa-miR-671-5p, hsa-miR-6758-5p, hsa-miR-676-5p, hsa-miR-6771-3p, hsa-miR-6778-3p, hsa-miR-6779-5p, hsa-miR-6780a-5p, hsa-miR-6780b-3p, hsa-miR-6785-5p, hsa-miR-6787-3p, hsa-miR-6790-3p, hsa-miR-6790-5p,
hsa-miR-6793-3p, hsa-miR-6794-3p, hsa-miR-6799-5p, hsa-miR-6806-5p, hsa-miR-6808-5p, hsa-miR-6811-5p, hsa-miR-6821-3p, hsa-miR-6831-5p, hsa-miR-6838-5p, hsa-miR-6844, hsa-miR-6856-5p, hsa-miR-6875-3p, hsa-miR-6883-5p, hsa-miR-6884-3p, hsa-miR-6884-5p, hsa-miR-6887-3p, hsa-miR-6893-5p, hsa-miR-6894-5p, hsa-miR-7106-5p, hsa-miR-7107-5p, hsa-miR-7108-5p, hsa-miR-7114-5p, hsa-miR-7155-3p, hsa-miR-7157-5p, hsa-miR-7160-5p,
hsa-miR-744-5p, hsa-miR-770-5p, hsa-miR-7977, hsa-miR-8055, hsa-miR-8063, hsa-miR-8067, hsa-miR-8079, hsa-miR-8082, hsa-miR-8084, hsa-miR-873-5p, hsa-miR-877-3p, hsa-miR-892c-3p, hsa-miR-9-5p, hsa-miR-92a-3p, hsa-miR-92b-3p, hsa-miR-93-5p, hsa-miR-936, hsa-miR-940, hsa-miR-98-5p

microRNA set: pericentriolar material (GO:0000242)
